Transcription factor: npax-1 (Paired domain-containing protein)
Organism: Caenorhabditis elegans
Source: TF2DNA, genes with a predicted binding site upstream (part 2 of 3)

Predicted targets, continued:
nxt-1 ets-6 F38E1.11 pqn-80 cyp-13A11 srh-278 R08A2.1 C55A6.12 C44C1.1 pdk-1 C05D11.5 F17E5.2 nol-53 Y69E1A.1 C45H4.18 flp-11 spr-2 Y47H9C.12 cyp-14A2 atn-1 W04G5.8 mip-2 T10C6.6 F19C7.4 K07C5.3
sra-23 F40A3.1 sri-47 srh-60 ZC239.14 K11H3.3 C25E10.13 unc-80 fbxb-44 spp-17 K02F6.5 sqt-3 cpb-2 nud-1 Y66A7A.7 K02G10.15 sel-9 hot-7 cyp-35A1 sor-3 F19C7.3 C06B3.1 tag-229 T22F3.2 srbc-33
Y48D7A.1 K06H6.2 chat-1 try-9 phat-3 Y69H2.9 B0034.7 abu-11 Y69H2.1 nhr-83 timm-17B.1 fbxa-19 T27E4.7 chtb-2 mrps-26 exoc-7 nhr-282 F35A5.8 srg-68 T10H9.8 C39B5.2 Y34D9A.3 K11D12.6 F53E4.2 C50F2.2
Y39F10C.2 ZK218.1 C39D10.9 C47G2.8 mam-4 2RSSE.2 B0205.13 srh-63 T14B4.5 daf-36 srh-39 gcy-23 nas-6 degl-2 dbr-1 pkc-1 twk-2 T22D1.2 srg-65 T07D3.3 gldi-10 wdr-48 F55D12.1 Y116A8B.4 dnj-23
C25H3.8 F19G12.4 nssp-45 fbxa-144 scyl-1 AH9.6 C04E12.6 K09D9.1 cku-70 rab-37 K09H9.5 mltn-3 best-26 K12B6.6 tiar-2 F35B12.9 bli-3 T22B2.3 oac-15 Y46G5A.29 K01D12.15 pqn-96 Y49A10A.2 srh-222 ZK6.8
C55A1.4 F15D4.5 C47A10.12 W03F8.6 hsp-16.49 gtnt-26 Y47G6A.22 F53B6.13 F44E5.5 C55A1.6 dnj-26 nhr-268 C41G7.15 inx-7 col-76 nars-1 spig-20 C37C3.11 fbxb-68 nphp-2 T25B6.4 T18D3.9 R10H10.7 H12I13.1 Y94H6A.10
osm-7 kola-1 amt-4 ttr-38 F40G9.18 C31H5.7 pugs-4 rol-1 cdc-5L EGAP5.1 Y23H5B.8 hmp-2 fbxa-140 T09A5.4 Y50D7A.11 cdh-12 Y43F8B.1 molo-1 fbxb-34 C16D6.1 R10D12.7 T20D4.20 C33G3.5 drag-1 Y6G8.2
K07F5.14 F25B3.4 str-227 srsx-30 T05D4.2 elo-4 rdy-2 cyp-42A1 srab-4 lgc-21 T19H12.6 elks-1 nhr-39 str-171 fbxa-54 K04H8.2 Y73B6BL.29 Y113G7B.15 atgp-2 lgg-2 C43D7.7 nhr-14 F44E2.4 cln-3.1 pold-1
Y51A2D.8 oac-35 col-154 hex-4 pgal-1 F14B8.5 srxa-4 cpx-2 Y24F12A.1 pyr-1 pat-3 srg-7 T04A6.3 srg-39 col-138 Y116A8C.10 cas-1 C44B12.6 F14D7.8 ssu-1 W05B5.1 grl-28 nhr-148 R07G3.7 fbxb-38
M7.8 Y10G11A.1 F59A6.3 fbxa-185 srd-2 srg-11 C50F2.4 vav-1 F58B4.5 fbxa-7 aco-2 cec-1 gipc-1 C52B11.5 ncbp-1 fbxb-20 col-55 Y71H2B.2 B0025.4 Y71F9AR.4 H10D18.5 F26F2.8 tre-2 aakg-5 spe-55
ZK1055.3 ndx-1 fkb-6 pals-8 srz-75 F43C11.6 F53A9.6 sra-22 skr-15 poml-3 fbxa-161 F31D4.5 apg-1 gadr-4 dlg-1 W03D8.2 K08H2.3 R06B9.5 nlp-89 fip-2 nspe-5 tbce-1 C24D10.4 arrd-27 lec-9
F08D12.12 R11F4.1 F45E1.2 F22E5.13 clec-212 cpd-1 K09B11.5 F39B2.5 glc-4 C51E3.9 F41H10.12 best-21 ptr-19 T04H1.5 ZK1086.2 chp-1 swsn-3 K11G9.5 efsc-1 K06H6.6 nsph-3.2 dos-3 F13E9.5 C25F9.5 F56A11.6
C04E6.5 lin-46 sup-36 F16H6.7 srx-34 srh-38 E02C12.12 lntl-1 rgr-1 ddr-2 fis-1 F35E8.10 ZC190.10 sri-4 R07E4.5 F21C10.10 Y39A3CL.4 nuo-3 R05G9.1 ttr-17 cogc-1 pst-2 str-164 gba-3 F54F7.3
top-1 sqv-8 dos-2 T11G6.2 F21D12.3 F46F3.3 F35C5.3 Y76B12C.6 C27C12.4 sulp-6 T28A8.2 unc-96 gfm-1 vps-24 C24D10.5 F54C9.3 sdz-9 srw-136 otpl-3 gcy-12 idpp-10 rfip-1 col-165 syp-5 lip-1
cyp-29A4 B0564.2 Y62F5A.12 K09H9.7 W04A8.1 T19A6.1 T05C12.4 T10G3.1 fbxa-64 T08D2.8 zip-11 M04C7.3 C53H9.3 atg-9 srw-108 lcmt-1 eol-1 cyp-13B2 eat-4 bbs-4 ttr-16 srh-111 ins-35 sid-1 W04C9.5
npr-43 zmp-4 nspd-5 D2005.7 C06E1.11 F58F9.1 hda-2 col-2 F26G1.2 C44C10.9 mlk-1 cit-1.2 ins-12 srx-55 sluh-7 tost-1 Y94A7B.11 T05A8.1 col-35 hsp-16.11 pqn-83 tbc-9 C06E2.5 morc-1 C13C4.8
irg-3 cfim-2 Y53G8AM.6 ZK353.2 srj-24 cec-4 ZK121.2 taf-10 F41H10.4 F56H1.3 21ur-14670 F56A4.4 dpf-5 Y97E10AL.1 syx-5 Y45G5AM.3 F02E9.7 amdh-1 Y47G6A.5 prx-2 F36D1.15 srw-24 nhr-165 mau-2 str-228
Y5F2A.3 B0272.3 Y57A10A.2 srz-72 F41F3.1 glb-1 nspd-7 tbca-1 pugs-6 smg-8 par-5 twk-5 znf-782 C09G9.1 D1081.3 bath-33 aakb-1 F55A3.6 magi-1 his-32 fli-1 ZK1240.11 fbxl-2 lhfp-4 nhr-273
C24A3.2 C36H8.1 T01G5.7 xbp-1 srlf-4 Y116A8A.6 Y77E11A.8 ugt-48 Y59H11AM.1 pfk-1.1 git-1 D1054.3 jnk-1 nlp-11 Y53C12A.7 fat-2 latd-1 srw-71 Y42H9AR.4 ugt-11 cpg-2 timm-23 gpd-1 C44B9.3 col-103
sax-7 glb-2 B0019.2 cul-5 srh-31 nid-1 fbxa-14 tsr-2 C25A8.1 W04H10.2 W02H5.9 grd-8 B0563.1 mua-3 map-2 srh-240 pac-1 plpp-1.3 R04A9.1 irld-30 paf-1 fbxc-22 C49C3.7 twk-46 F58E2.4
fbxc-42 Y59H11AR.3 F35H8.4 Y69A2AR.23 Y73B3A.8 C33D9.8 C06E2.9 ttr-40 ZC132.8 Y54G2A.21 R13H4.5 pana-1 sec-24.1 col-187 gcy-4 nlp-28 rme-8 Y73E7A.6 twk-48 W07A12.4 T02G6.2 C01G10.7 Y46G5A.28 F17A2.13 alh-13
smg-5 F33C8.2 F42E11.3 C03H5.9 adpr-1 srsx-15 K07D4.5 srv-17 T08B1.4 F11C7.6 W07G1.1 glb-21 skr-2 nssp-23 col-52 str-106 sru-39 dac-1 Y69E1A.8 F13D12.5 glct-1 srh-291 cpg-24 Y110A2AL.9 F13D11.3
ZK829.1 C10G11.10 sru-27 sgcb-1 pud-2.1 F19C6.4 Y66D12A.19 srh-100 mlc-6 mec-10 src-2 fbxc-5 F16B12.1 Y54E2A.8 fbxc-24 ZC513.14 H31B20.2 W08F4.10 hsp-12.6 R151.8 K11D2.4 K08F9.3 R13A1.10 decr-1.2 F15E6.9
C45G9.9 srz-29 F58G11.4 fbxb-50 F27C1.3 sri-39 H11E01.2 pacs-1 irld-11 F47E1.5 F08C6.5 C47B2.2 unc-47 C46H11.7 flr-1 pgp-8 F59C6.12 C35B1.8 F11A10.5 atg-4.1 dlc-5 Y43F8B.18 swt-7 glct-3 rpl-37.2
perm-5 T13C5.6 Y53G8AL.1 zhp-3 K07D4.4 F26D11.4 C18H2.5 clec-36 F57A10.4 F35E8.7 lido-5 npr-29 Y57G11B.3 nssp-60 Y41C4A.7 ssq-2 Y105C5B.15 Y43F8C.16 noca-1 npp-16 clec-217 F53C3.4 W02D7.8 B0222.10 fbxc-1
C40H5.2 C29F3.7 Y19D10B.4 rps-19 K03B8.8 T20F7.5 srsx-36 C41H7.1 H06H21.36 Y43F8B.29 acs-15 rgef-1 fask-1 glb-34 flp-16 K12C11.7 rars-1 ZC239.17 sri-7 suf-1 dkf-2 T05F1.2 Y41G9A.10 cyp-35C1 ugt-67
vab-15 Y54G2A.41 tsen-2 acy-1 C06B3.7 cert-1 F57C9.4 ser-4 Y87G2A.13 C05C10.3 ZC190.5 srx-116 T05F1.11 srw-132 B0041.1 srt-70 unc-105 F38A1.11 fkb-7 ZK1098.3 unc-9 clec-75 plep-1 trpp-4 Y106G6D.2
chca-1 C47A4.3 nssp-77 olrn-1 Y49F6B.13 srm-4 fbxb-53 F13C5.2 copd-1 tag-353 Y48G9A.6 col-130 anat-1 C50F2.7 F15G9.5 srz-14 rde-11 nssp-50 clec-13 Y23H5B.3 htt-1 mlc-7 fbxa-136 kvs-4 mdt-21
lec-8 mif-3 F11G11.13 ins-36 str-124 Y46H3D.1 rif-1.1 Y37E11AL.12 apn-1 tsct-1 ZK39.10 R08A2.2 F11D5.1 Y40C5A.4 lin-15A C06A5.2 F19F10.1 Y54G9A.7 ZK563.7 clec-113 dbd-14 flp-3 F14B6.4 smu-2 nlp-16
fbxb-103 K07C11.8 C07A9.13 F53F4.11 R12C12.4 nkb-2 gphr-1 ces-2 R11G10.4 F17C8.6 C08F1.8 Y4C6B.4 K04D7.6 dhhc-12 secs-1 unc-129 nsph-4.2 F12F6.1 pho-12 ran-4 pbrm-1 lin-18 C30E1.4 R08D7.7 T23E7.6
W02D9.6 clec-128 lin-56 K07E3.1 cnt-1 ptc-1 crim-1 fbxa-89 pad-1 fbxb-16 lin-44 fbxa-86 sru-7 cyp-13A5 ZK470.14 F52H2.3 C25H3.3 H39E23.2 W03D8.5 F16H6.8 tfg-1 smo-1 C42D4.13 ceh-91 str-232
srh-216 srbc-51 ubr-1 Y32F6A.4 pgph-1 F26F12.4 slc-9B.2 F56C4.1 F10G2.2 T28C6.7 catp-7 Y82E9BL.6 F42G4.6 F58F9.9 lim-9 F57E7.4 W02D7.12 hpo-37 Y54E10BL.1 C06A12.8 Y57E12AL.1 sur-5 Y57G11C.21 ZC581.2 lit-1
col-97 sru-9 wdr-5.3 endu-2 ZK6.6 srz-47 F48E8.4 F23B12.4 cyp-33C9 reps-1 lgx-1 Y69E1A.5 Y47D3A.14 21ur-14916 fbxa-50 R07B1.13 srx-36 F55A4.3 tif-1A ZK795.2 fbxa-222 R03H10.1 Y32G9A.12 tag-131 hlh-12
tre-4 C10A4.2 K09C4.7 srt-4 F55C9.11 clec-72 twk-26 nhr-42 wwp-1 rbm-26 F36H12.13 K03B8.4 nhr-277 glit-1 mai-2 lipl-1 col-79 ech-6 ctsa-3.1 F48A9.1 prk-1 F45D3.2 srw-58 F16G10.2 dyf-2
nlp-12 Y105E8B.11 T05H4.11 frpr-9 hsp-16.41 tent-5 lias-1 B0303.4 hda-5 fbxa-196 H25K10.2 T04D1.2 F57G4.1 pqn-24 H20J04.4 ssp-16 Y57E12AL.2 W10G11.2 F35F10.14 mboa-1 npr-31 sly-1 yop-1 srd-10 F42G4.7
plg-1 rga-6 ule-2 D1086.6 ttr-5 chpf-1 W09B7.3 mec-3 str-233 oac-17 F48F7.3 cdc-73 F14D7.6 vha-14 gmd-2 sra-25 C55C3.3 Y47H9C.15 fezf-1 grl-18 daf-12 polg-1 M03A1.8 pho-10 prx-6
F36G3.3 ins-38 hlh-32 dapk-1 lgc-50 emb-9 srw-73 K01A6.4 T14G10.8 T25F10.4 pros-1 clec-191 F08F8.6 pcaf-1 K03B8.11 C03C10.9 nhr-30 F59D12.2 C50A2.7 C36B7.2 Y71G12B.13 ZC190.8 cyp-35A5 pmp-5 R08C7.1
parn-2 D2085.7 lgc-48 B0207.11 F42A6.2 srw-129 ZK354.7 F56B3.3 B0507.15 T04F3.4 srh-40 glb-23 col-144 Y97E10AR.3 W08F4.12 ZK858.8 tra-3 ZK418.10 cyn-17 Y41D4B.4 F20D6.5 Y71H2AM.1 sre-30 F27D4.6 R13D11.3
R09D1.12 dom-3 cut-4 ZK353.3 tbx-8 pxl-1 B0379.7 tin-13 caap-1 R05D3.8 Y55F3BR.10 zmp-1 K08F4.12 F41G3.20 Y48G1A.1 klc-1 bnc-1 znfx-1 slo-1 R01H2.7 F21D9.1 srxa-14 rbg-2 C30F8.3 Y38C1AB.1
E04F6.9 try-16 Y46H3D.8 T22C8.4 srw-122 lnp-1 nas-25 F11F1.1 dbd-8 nit-1 iars-1 dyf-11 F26H11.8 frh-1 gst-13 fbxa-17 lmd-1 ZK892.3 clc-23 T26E3.5 ZK945.8 W02B3.4 sri-43 csn-6 F31D4.8
C52E2.2 T21E3.2 clec-101 tsct-2 spp-14 gos-28 Y73E7A.5 irld-36 Y9C12A.1 C18B10.6 idpc-4 Y54G2A.20 T04A8.18 F53A9.7 mre-11 cutl-27 grsp-4 Y39B6A.7 H31G24.3 W10G11.4 T08D2.4 catp-6 ZK228.4 mfap-1 Y6B3B.3
pld-1 nstp-7 glb-33 T27E7.1 srw-137 F32D8.3 rft-2 ftn-2 clec-163 ZK402.5 cas-2 gst-24 tbx-33 R08A2.9 etr-1 atg-10 C12D12.1 T08G5.8 ldb-1 skp-1 F32B5.3 W04G3.11 Y37A1A.2 H34I24.2 depd-5
T07D4.5 C56C10.6 efr-3 chdh-1 F23F12.12 F35E8.9 JC8.16 hil-7 ZK643.7 ptrg-1 C01C4.2 fzo-1 ech-5 H09F14.1 B0563.10 chil-8 W03C9.1 ZK250.2 Y39B6A.69 rde-1 F57F5.3 nsph-4.1 wve-1 aly-1 sec-11
hil-1 lin-15B msp-49 lfe-2 fbxb-30 ZC190.7 msp-78 F28G4.4 C25A1.1 atg-3 F48E8.2 F27E5.9 nra-3 C49G7.7 C48B4.13 fbxa-190 crh-1 C11D2.4 smex-2 T21E8.5 R07E5.17 atp-2 F41D9.2 thn-4 F54D11.3
lab-2 chc-1 C49C3.8 T05A7.3 gtnt-5 ZK673.2 Y54E10BR.2 trap-1 nhr-127 lpd-9 Y17G9A.4 col-115 fbxb-69 srx-112 F47H4.2 ZK1058.9 gana-1 F26C11.3 tcab-1 C47E12.12 F09C12.2 C05E11.2 F20G2.5 Y62H9A.3 hacd-1
Y119C1B.10 tads-1 F01D5.8 dyf-19 srxa-12 srlf-18 piit-1 cah-4 tax-4 ZK1128.3 bgnt-1.8 chil-10 flp-22 moag-4 ins-37 C36C5.14 M03E7.2 nssp-49 hach-1 Y57A10A.14 K05C4.8 arl-5 F01G12.6 ZC477.7 pisy-1
clec-71 C45G9.4 F46F5.4 Y71F9AR.2 fbxa-220 C31H2.4 ncx-2 ift-81 C32A9.1 C54G7.1 clec-127 nssp-16 ccdc-55 spp-30 T06C12.14 try-1 F55C9.15 erm-1 mps-4 abt-4 Y38F1A.8 C04C3.7 H27A22.1 abu-10 fbxa-170
herd-1 sac-2 F29B9.7 C27D8.2 ZK287.4 str-30 hgap-1 zip-9 tsp-5 srg-30 H03A11.2 pho-9 C26B2.2 F17H10.4 sel-2 lpd-3 K01B6.4 C17E4.10 npr-10 his-31 F10C2.5 C07A9.10 arrd-28 sulp-7 ccct-1
fbxc-37 rab-11.1 fbxa-15 Y87G2A.2 cyp-33E1 R74.8 nhx-2 Y56A3A.31 F53H1.3 egl-38 B0410.3 Y71G12B.3 str-263 prp-9 apc-2 ceh-23 T19A6.4 F14F9.8 ascc-1 Y43F8B.15 alkb-7 ZC334.7 ZK112.3 mask-1 aap-1
C34B4.4 F28B4.1 clhm-1 ntp-1 rps-5 vha-11 M176.4 nsph-4.3 clc-30 T24D8.6 B0281.5 suca-1 F49E12.10 C27F2.4 his-41 ZC581.3 C30B5.2 fbxa-67 Y106G6D.6 srr-10 F20E11.17 pqn-67 cyk-4 irld-40 glb-28
srh-185 vps-52 hlh-28 fbxb-90 abu-5 F26D10.13 Y76B12C.3 cdh-10 clpr-4 H12D21.2 pcyt-2.2 C08E8.5 mdh-1 dmsr-4 soc-1 twnk-1 fbxb-10 psa-3 T10F2.2 lgc-55 srz-96 F33H2.2 nlp-55 W05H12.1 ztf-9
T08D2.5 C24H11.1 Y17G9B.5 nhr-23 tpp-2 pigv-1 tyr-5 tmie-1 C31B8.12 T01C3.11 acds-10 srg-67 smg-6 clec-226 nlp-39 glp-4 rps-18 mak-1 ugt-55 R05D3.3 tpst-2 col-83 fbxa-197 scrm-5 aqp-5
nccd-1 srz-1 frpr-17 agef-1 srw-145 rgl-1 chk-1 ruvb-2 kin-20 B0285.3 R11A5.6 col-157 dop-6 tag-325 gplb-1 wdr-54 kin-36 M18.3 Y81G3A.2 fcho-1 pct-1 chdp-1 F44F1.6 C18D1.2 ced-7
F33D11.6 san-1 str-211 atfs-1 T27E4.5 Y71G12B.25 M117.4 dhs-5 C15C6.1 nhr-236 srh-174 idpb-1 fbxl-4 mcm-3 clec-227 ztf-6 F25H8.2 F20B6.4 str-193 C09B9.7 hrde-2 wrk-1 raga-1 stc-1 fbxa-95
C55B6.4 lbp-4 tmem-138 C04E6.7 C17C3.1 nex-1 F14B6.3 C18A3.10 ubxn-1 ctsa-4.1 nspf-1 M05B5.3 F39F10.3 apm-1 C34C6.10 spcs-3 T19D7.5 marc-1 C29F9.8 hrg-11.4 obr-1 ugt-62 sdha-2 lpd-8 C30E1.2
ksr-2 W09H1.3 fbxc-3 F25E2.3 B0462.5 C16D2.1 exc-4 hal-3 hot-2 ttr-48 gsa-1 F17B5.4 C17A2.4 ears-1 Y8A9A.3 glc-1 F30A10.11 noah-2 mboa-7 F35G2.3 txdc-17 egas-2 fbxa-126 nep-4 dat-1
rom-2 Y56A3A.28 Y71H2AM.12 ZK697.14 swt-3 dph-2 Y75B8A.37 F52H2.5 ubc-25 R02D5.1 cutl-3 prkl-1 rif-1.2 spe-54 rba-1 elo-2 mpk-1 sdz-24 ugt-27 R12B2.7 gtnt-53 Y39H10A.4 F58F6.5 C40H1.2 acs-25
B0244.7 agmo-1 hlh-30 col-69 ptr-6 R193.2 cpg-23 F37A4.4 idi-1 cyn-9 glct-2 C32D5.4 C15C7.6 F56H9.8 C08B6.10 ZK546.5 neto-1 F18E9.3 rpac-40 glh-2 B0524.6 F22B8.7 cfap-36 T03F6.7 nkat-3
C39B5.10 B0416.3 vha-2 qns-1 T22B7.4 clec-60 Y64G10A.7 sbsp-1 fbxa-24 srsx-26 tbx-2 ccch-1 C07E3.4 srb-15 T09B4.7 scl-13 pqn-13 perm-2 tbx-43 pat-9 nspg-3 srz-82 spp-20 Y110A7A.15 F38E1.6
wht-1 T14G11.1 H05L14.2 usp-5 K02E7.12 fbxb-25 ZK666.11 C38D4.7 cec-6 C08E8.2 txt-11 mjl-1 ref-2 ZK622.1 nep-17 unc-122 picc-1 ace-1 C34E10.10 R13A5.7 F35C8.5 cuti-1 cnc-10 F56B6.6 F41B5.1
ZC477.2 srh-48 hmg-5 wht-6 ZC204.13 Y32G9A.10 C27D9.2 H01G02.1 msp-36 F44E7.7 ceh-48 Y82E9BR.18 wago-4 F58D5.5 C23G10.1 F53F4.2 set-24 cyp-13A4 sru-24 F59A7.12 H41C03.3 atp-4 R10E12.2 mrpl-2 F26G1.10
ard-1 pes-4 C27H5.2 tam-1 Y57A10A.29 K05F6.4 srh-99 acy-4 srh-10 T16G12.6 srx-95 clec-247 T28B8.1 col-48 gfi-2 sri-50 F01D4.5 ZC477.10 E02A10.3 srd-46 meic-1 gtnt-50 ZK662.2 dnc-5 par-1
K06C4.7 che-10 K07E8.1 nduf-9 srab-24 C28H8.7 F08F3.1 tag-290 srx-118 afmd-2 W06G6.21 acd-4 ZK742.6 C48B4.11 srx-18 oac-10 sdz-15 Y54G2A.10 sulp-4 math-24 daf-9 W04D12.1 R10H1.1 F54H12.5 cyp-34A1
msp-53 F49H6.17 M01H9.5 Y67A10A.11 B0001.7 gcy-35 F39G3.4 T28A11.2 wdr-5.2 tlk-1 F47E1.2 C33C12.12 math-13 clec-86 ZK792.4 gmap-3 sre-5 hmgs-1 F19F10.8 Y38A10A.11 Y45F10B.3 sulp-1 cng-2 rps-13 Y102E9.5
vps-60 npr-22 col-170 pgs-1 knl-3 egl-47 unc-85 C56G2.4 rpl-28 scc-2 cln-3.3 srh-104 F10E9.3 lgc-31 sdz-2 C50F4.16 zfp-2 nhr-105 fshr-1 mcm-3AP T25B9.5 spex-1 C50D2.6 otpl-1 nhr-271
srxa-13 srh-68 F25H2.7 abf-1 srz-38 rpl-7 gtnt-42 F56C3.10 inx-8 msrp-1 ins-2 F33D11.1 F57F4.1 his-68 R02E4.2 atz-1 clpr-3 F58H1.6 mdt-20 F29D10.1 nhr-54 C47E12.14 msp-19 R07C12.2 C52D10.3
hrg-9 C10G8.8 msd-2 srr-8 K06H7.8 F44G4.5 ptd-2 pho-4 srz-13 ahcy-1 scl-18 srd-20 ogdh-2 srbc-55 oac-14 cya-2 nhr-232 cutl-24 T10C6.10 Y38H8A.2 F56C3.9 T16G1.5 ZC204.6 C18D11.6 F58D5.6
lro-1 nas-31 acp-5 gst-7 srrt-1 fbxb-46 C29F9.12 W03D8.7 snx-6 dig-1 nhr-249 C01G6.2 try-7 VC5.1 srlf-2 K11H12.9 C40H1.9 decr-1.1 nspg-10 F07B10.7 dbd-4 cytb-5.2 F36D1.10 lact-9 F49E2.5
srd-54 sfa-1 clh-5 nas-15 T03F7.7 K02F3.12 brf-1 ttll-11 gst-14 srsx-7 C09E7.7 slc-5A12 srt-11 srw-61 fkh-9 B0304.4 srh-138 F18E2.15 aco-1 F23G4.1 hop-1 drd-1 F38E9.1 Y51A2D.1 fbxb-75
C30F12.2 lron-8 F36D3.1 F16B4.5 pigc-1 Y110A2AL.2 asna-1 srx-97 msd-3 pqn-82 srx-88 atrn-1 Y61A9LA.7 sinh-1 rde-3 Y102A5C.4 C46F2.1 fbxa-201 pgm-1 ptr-17 xrn-2 C06H5.8 F59E11.5 F43G6.8 T25G3.3
fbxb-74 C15C8.6 cct-2 Y116A8C.33 ubq-1 lonp-1 pals-19 F26F2.5 fbxb-87 Y2H9A.6 F14F9.4 F21D12.2 fbxa-63 vab-10 ccch-5 pho-11 C29E4.15 T13A10.2 W02D7.11 K12H6.9 K12C11.1 cth-1 Y106G6H.1 srbc-30 C18D4.3
nspa-3 par-3 dpy-4 K03A1.4 K02D10.1 col-75 K10D3.8 mrpl-58 H39E23.3 eef-1G srbc-61 ttll-12 F53H4.2 bcmo-1 cht-6 gln-2 F54F7.6 F33H12.1 Y54F10BM.6 dhs-8 C07H6.2 cah-6 F37H8.2 C03F11.2 srh-95
C10C6.13 cox-18 sdz-21 unc-51 srz-76 ttx-1 Y105C5B.19 math-38 fil-1 cdh-3 irld-43 F07H5.10 Y73F8A.36 Y39A3A.2 tsen-34 Y105E8A.20 btb-16 clec-74 str-103 W04G5.10 D2063.1 lev-1 clec-52 kin-3 F59A6.11
Y73F8A.20 T10G3.2 pgap-1 rpa-1 obr-3 srx-98 comt-5 W01D2.3 rev-1 hsf-1 srbc-26 gtnt-34 T06G6.6 hmg-1.2 F13D12.10 Y22D7AL.13 T11G6.3 elt-3 srab-8 Y54E5A.8 rnh-1.3 R07E3.7 T19D12.4 chil-4 pgp-7
him-8 metl-1 chil-5 tbc-20 egl-23 daf-6 R144.19 spe-44 T12B3.3 edc-3 R03G8.3 npax-2 T25E12.6 srh-159 pigg-1 T07A9.12 slfl-4 fubl-2 D2005.3 eif-3.I F55A4.7 lgc-27 cey-2 hid-1 glna-2
prpf-4 math-31 col-46 far-4 gcp-2.2 acs-2 old-1 nssp-55 msp-33 col-84 wrt-8 F39H12.3 rbc-2 ncs-5 zip-5 ule-3 cest-24 Y37D8A.5 ZK899.1 sre-20 ubc-8 best-12 rmif-2 T08G5.1 srd-3
F19G12.1 W05B10.6 srh-49 acbp-8 Y52B11A.8 shk-1 fce-1 gadr-6 dpf-3 gadr-1 M04D5.1 F20C5.5 lsy-22 dhs-4 Y38E10A.2 C01A2.1 gip-2 scpr-1 Y32F6B.1 nssp-83 gsr-1 col-185 nhr-38 F25D1.8 sdz-36
F36D3.4 F56C9.6 srbc-50 ZC239.22 daf-25 rps-27 nspa-10 C14B1.2 rnp-3 F44F4.15 sna-3 F30A10.15 mtm-5 bath-30 C04E12.4 rsy-1 F11E6.10 exos-4.2 Y55B1AR.3 prmt-7 R04B5.11 sre-44 nhr-132 nhr-196 Y51A2A.12
F52A8.3 T07G12.8 acdh-5 clc-4 ZC123.1 lrpr-1 egl-8 clec-119 W10G11.1 F36D4.7 F42A10.7 ttr-7 endu-1 cat-6 Y51H4A.13 slc-25A42 F16C3.2 Y53F4B.9 C34B7.1 ced-6 F47C12.11 F38H4.3 tyra-2 kin-9 F13A2.3
Y67D8B.2 C45G9.6 gtnt-56 K07E3.2 Y71F9B.9 T28A11.22 aos-1 ift-43 M117.3 C05D9.4 ZC239.3 ZC395.5 ent-4 spch-2 Y57G11C.1144 Y66C5A.2 K08E4.7 Y53F4B.51 slc-17.4 acd-3 tag-267 sri-6 col-64 unc-101 nssp-1
srh-284 eif-2Bdelta B0365.9 rcat-1 F32D8.14 R09H10.1 gon-4 mop-25.3 C16C8.5 F52D2.12 T04F8.2 Y71H2B.11 epg-6 F18H3.4 mks-3 sri-2 srsx-16 lin-31 nspd-8 wht-2 gei-18 eif-3.E ccm-2 C26B2.7 egl-3
gid-8 F56C9.3 hap-1 C55B7.11 nsy-7 ZC404.16 lgc-23 tbx-39 nssp-18 bath-1 msd-1 snu-23 T28A11.19 F42G4.2 C53D5.3 abf-6 add-1 unc-112 C27C7.5 trim-21 R10E8.6 C34B2.9 Y64H9A.2 Y73B3A.7 mbd-2
sdz-23 T08B2.15 gnrr-7 twk-1 prdx-3 Y113G7C.1 C53D6.11 tass-1 pap-3 gop-3 C42D4.18 T26C11.2 rig-1 apa-2 Y53C12A.6 C03H5.6 R05A10.7 ptr-25 T26E4.18 Y57G11C.14 dlst-1 Y47G6A.29 igcm-2 C54D10.10 C48D1.1
srj-1 AC8.12 F38A6.4 C06C3.4 lgc-49 rbf-1 Y50D7A.1 Y38F2AR.13 Y17G9B.2 C50E3.15 tyms-1 W06D12.6 Y39G10AR.9 twk-8 aqp-7 algn-10 clec-9 twk-13 Y37E11B.1 H28G03.3 C54G4.5 axl-1 cec-5 T14G8.4 ins-21
M151.9 F49C12.1 Y111B2A.9 cdd-1 glb-31 F54D5.23 figo-1 C14B9.3 B0244.4 bgal-1 F36D1.5 fipr-18 pgm-2 Y57A10A.4 T09B9.1 F53B6.7 Y43D4A.5 F13D12.3 nssp-46 F11A5.9 kcnl-2 ttr-13 drp-1 C15H11.10 str-88
K10H10.4 dct-12 srw-109 F58G1.9 ZK688.1 sru-18 clec-34 gtnt-44 C23H4.8 C48B6.4 F36H12.10 C25D7.5 Y39G10AR.11 srx-131 sam-4 srd-63 ZK418.5 algn-3 F47D12.7 T20D4.12 C06C6.9 C34E11.4 srg-32 lin-49 Y39B6A.37
vha-13 cpt-5 srx-50 ceh-10 gur-3 cyp-44A1 nhr-55 C54G4.2 R02F2.6 F36H12.5 C38C5.1 C16D6.3 pals-6 F19G12.9 srh-272 ifo-1 ZC434.9 klf-3 ZK896.1 dyrb-1 Y55F3C.13 mihp-1 tgn-38 ZK938.3 F57H12.5
F45G2.7 fbxa-81 ZC477.3 Y45F10C.2 C49C3.21 coa-6 popl-7 dot-1.4 C54F6.17 sam-10 Y82E9BR.17 F38C2.7 nasp-2 egl-5 arp-6 srlf-27 C55A6.1 cars-1 nspb-8 acr-24 gst-38 rbm-28 Y59E9AL.4 msd-4 hsp-1
mce-1 C03C10.2 phy-2 T26C11.4 srz-94 atg-7 fbxb-64 din-1 C14B9.2 rrp-1 Y50E8A.11 unc-52 cox-19 srw-44 set-6 K07E12.2 E04D5.4 M02F4.2 pdhb-1 C35A5.11 Y43B11AR.3 clec-54 osm-1 ZK180.8 M03B6.4
ash-2 set-33 C18F10.2 Y113G7A.16 ndub-5 srh-120 21ur-14258 clec-238 K07A1.4 nlp-56 fbxb-63 npp-19 ztf-15 D1022.2 K04C1.2 F54H5.2 F11E6.9 pal-1 T28C6.3 C02F4.4 fipr-5 xbx-3 dgn-3 Y59E9AL.36 C24H12.4
srx-14 F28B3.10 hmg-6 pps-1 D1054.8 Y105C5B.1418 ttr-52 Y48C3A.20 srxa-8 dlk-1 sap-140 T21H3.1 F19H6.6 dhs-12 D1086.3 C18H7.4 sdz-31 srsx-9 Y66D12A.6 dif-1 npr-36 M110.3 str-20 flor-1 abch-1
srv-31 C44C1.6 C17H12.2 klp-16 Y62H9A.14 F36H5.9 B0432.11 nol-14 ZK1010.8 C46G7.2 srh-17 R12E2.11 gba-4 aexr-1 C34E11.7 hecd-1 pms-2 elo-7 T28A11.20 srr-6 srr-9 uev-3 nlp-13 R10E11.5 ndk-1
nepr-1 ZK524.4 K08C9.2 kin-21 B0238.13 pals-15 gbh-2 romo-1 C54D10.5 vha-17 C29G2.2 ZK666.4 vps-53 B0281.6 ZK856.18 srh-233 clp-2 Y82E9BR.5 Y71A12B.8 fbxb-18 nprl-2 C08F8.3 larp-1 K03H1.11 glh-3
spl-1 ocr-1 C30H6.9 Y57A10C.11 dpy-20 sra-20 trpp-6 Y38E10A.24 rgba-1 tmem-218 tkr-2 F09G8.10 F49F1.7 dnj-18 Y73C8C.3 rfp-1 mans-3 kin-30 F59C6.16 F56A11.4 F53B2.5 nifk-1 F18A11.3 C46H11.3 Y82E9BR.1
fbxa-184 fbxa-25 nep-12 cest-28 T04B2.3 R02C2.7 smcl-1 droe-8 fdx-2 Y69H2.7 C17H12.11 C04B4.1 K06A4.2 itm-2 rhi-1 let-504 C01B7.3 msp-56 ZC477.4 nrfl-1 F57E7.2 K08D8.10 F58F9.11 egl-9 W02D7.4
R09H10.6 clec-231 prp-18 got-1.1 ptc-3 F30F8.10 K02G10.5 clec-125 C25D7.16 oac-3 ldh-1 pbs-7 srx-53 utp-14 mon-2 aip-1 sec-62 pals-22 srb-7 twk-30 fkb-4 clec-126 mnat-1 W01B6.4 mut-16
H03G16.5 sre-8 crn-3 ZC196.8 pho-1 C55B7.3 F02D8.4 snap-1 istr-1 ZK512.11 Y46E12A.2 pes-23 col-181 T25E12.14 pri-2 hex-1 dbd-2 nhr-287 spe-17 C06E2.2 srd-43 fbxa-172 lgc-1 Y73B3A.13 C05B5.11
acr-6 ain-2 B0280.7 F13G3.10 srw-53 Y59A8B.8 F14H3.12 ubc-6 Y41C4A.11 srx-2 Y53G8AM.2 C17C3.6 F54H12.4 clec-207 phat-4 sru-44 mrps-18.C T07C4.3 K08C7.6 C49A9.4 C17A2.3 nsun-2 metl-13 Y6E2A.7 gldi-3
cest-2.2 hil-2 oac-53 C02F5.3 F28B1.4 T05F1.7 C15A11.7 ncs-7 D2023.4 pqn-88 decr-1.3 mtm-1 sphk-1 hdl-1 R02E4.1 str-178 pud-1.1 Y82E9BR.10 mltn-1 F15B9.8 rec-8 ntr-2 enpp-1 T28A11.6 pnn-1
Y105E8A.32 fax-1 Y110A2AL.3 ciao-2B T24E12.10 Y73B6BL.14 C29A12.6 F09E5.8 lars-1 Y57G11C.1130 dlc-4 ndx-9 mttu-1 K03H6.1 ostd-1 F01G10.9 ztf-26 C18A3.7 Y71F9AL.7 srt-74 K05C4.9 fipr-13 srt-13 T05B4.9 spg-20
F28H6.4 F28E10.5 F26A3.7 F26D2.15 irld-46 C05D11.1 Y39B6A.25 rcs-1 droe-4 F26A1.8 F35H8.1 cup-4 F53C11.5 C46F11.5 spp-7 C41D11.3 efn-2 Y110A2AL.6 C43E11.9 best-13 C45G9.10 dmsr-6 acox-1.2 fbxa-43 ZK688.10
sptf-3 K01A2.6 sru-42 T10B5.4 B0286.1 srw-98 ztf-29 sol-1 ugt-53 nhr-68 K07B1.7 har-2 ogr-2 ceh-2 bbs-5 syx-3 cpi-1 F49D11.2 str-120 nep-26 nuo-5 zmp-5 pgp-2 gtnt-9 nsf-1
math-26 srd-69 mnr-1 nssp-4 srlf-26 K02F2.5 rev-3 C44C11.6 fkh-6 Y70C5B.2 phy-4 K05C4.10 egl-30 idpp-15 prx-10 srh-109 clec-232 F55A12.2 chn-1 aakg-1 dnj-28 F10G8.9 clc-10 Y49G5B.1 K09H11.15
ddx-10 ilcr-1 Y45F10B.12 nimk-1 F59B10.2 pas-7 sdz-11 mcm-10 vha-18 K06B9.2 C06C3.10 F49F1.9 T27E7.9 pno-1 K09B11.4 pcbd-1 fpn-1.2 R07A4.4 inx-13 C10G11.6 pde-3 dhc-4 tbcd-1 cup-2 F43G9.21
vps-37 tbc-8 oxa-1 smf-3 toca-2 F46C8.1 pals-14 cpl-1 sqrd-1 M7.12 M151.3 Y14H12B.1 C06E4.6 ZC449.7 wac-1.2 F41E7.2 ZK637.12 nas-8 aak-1 ZC487.2 srd-19 C14E2.3 C13F10.7 ttbk-2.2 clu-1
akir-1 ocr-3 fbxb-58 aly-3 ints-3 rbm-12 C15C8.4 Y106G6G.2 lgc-42 C17E7.9 ZK470.2 F49E11.8 Y19D10A.8 spp-3 C16D9.4 K08E7.5 cyp-37B1 svh-11 hecw-1 mep-1 C34F11.1 F53C3.8 qua-1 C53D5.1 flp-27
fbxc-4 cdc-42 C33E10.10 Y54G2A.50 R102.10 gegf-1 lbp-3 W03F9.11 set-2 npp-3 C34B2.3 fbxb-79 Y19D10B.1 fbxa-157 K12H6.4 acc-1 R11A5.3 btb-11 repo-1 F16C3.3 M163.9 str-57 aqp-3 eakr-3 R11D1.3
rnp-2 clec-248 mrps-28 ced-3 Y71G10AR.1 dnj-21 clec-107 C49C3.10 efhd-1 sri-17 Y54G2A.18 F57C7.4 rbx-2 sqt-2 mec-17 R09E10.6 C15C6.3 acp-4 F46B3.23 T21H8.5 F46H5.3 srh-25 unc-130 set-26 F11G11.4
Y25C1A.8 gop-1 henn-1 ttbk-8.1 spd-5 F02E8.4 D1081.6 ZK945.4 dhp-2 kel-20 F17C11.1 Y43F8C.5 scrm-7 irld-27 hst-3.1 srlf-1 plpp-1.1 vps-16 rps-14 srbc-60 idhg-1 Y38E10A.8 C26C6.8 C55A1.1 C12D8.21
glb-20 K12D12.5 ubc-20 D2007.2 M01A12.4 ndg-4 Y38C1AA.6 lin-2 F31D5.7 C23G10.2 dnj-16 F19B2.5 T26A5.2 cutl-9 snf-9 twk-47 Y45F10D.7 rskd-1 clec-255 Y46E12BL.2 cpn-1 npax-1 cyp-33C8 srw-38 C49A9.1
syx-16 spe-18 btb-8 F52C6.4 bah-1 ceh-12 K06A5.3 fbxa-97 arf-1 nspb-4 ufbp-1 srh-119 unc-53 C34C12.7 F35F10.4 F54D10.4 bkip-1 K02E2.6 Y7A5A.3 rabr-3 arrd-22 mpz-3 crn-7 linc-1 F13H8.11
T02H6.5 F33D4.6 nhr-227 soc-2 B0416.10 Y38C1AA.1 txt-8 K10D11.7 col-86 nfs-1 F26A3.5 mdt-18 fbxa-84 acr-7 magu-1 rsp-5 unc-87 acs-24 ZK1225.2 tiam-1 thoc-7 eelo-2 R02C2.1 dlat-1 unc-63
C02B8.3 K11H3.2 acr-25 chil-28 gar-2 F56D6.14 trpl-3 unc-34 rhy-1 pqn-84 srx-3 vha-4 T05G5.5 col-139 srd-41 F57C9.6 str-230 F02H6.3 F21C10.6 fbxa-164 fbxc-29 egl-26 kin-16 rpl-36 pafo-1
gst-11 F52E1.5 R11F4.3 F55B11.7 msh-6 srsx-37 zfp-1 nas-23 cror-1 clec-181 ZK836.3 cebp-2 brd-1 lurp-2 R02F11.3 acl-9 aqp-4 srxa-5 mec-18 C04F5.2 F47B3.3 srx-135 Y113G7A.13 dyb-1 hgap-2
sri-60 F20G4.2 ZK105.3 tag-266 ZK686.3 cyp-14A4 degt-1 E03H4.11 rgs-3 cyp-33D1 C35E7.11 paxt-1 K02E10.7 nhr-84 ttr-21 T25D10.1 str-1 Y11D7A.3 best-6 nhr-45 clpr-1 F35H8.12 btbd-10 B0238.15 gsk-3
pcp-1 hlh-17 srg-33 dmd-5 Y47D3B.3 lelo-1 Y60A3A.16 str-131 lron-5 srsx-35 C08B6.6 fbxa-45 mals-1 dgn-1 srh-301 cpg-22 pas-5 hsp-90 dbd-5 F54F7.8 F53B1.3 Y19D10B.6 nhr-202 ZK285.2 nsph-2
R08F11.7 F26D11.1 F31E3.6 W08E12.2 mma-1 F52B11.5 srh-172 C34C12.8 gtnt-25 W01H2.2 rmh-2 gda-1 nmr-2 cyp-25A3 Y8A9A.4 Y59H11AR.4 R12H7.4 nhr-4 H08J19.1 F58A3.4 C54E10.8 F07E5.4 asp-14 pygo-1 F44E5.15
hpl-2 irld-15 lido-18 K08C9.10 Y75B8A.39 T13G4.1 T04D3.1 ari-2 F57B9.8 F37A4.2 dcn-1 T28F3.9 T22C8.3 Y27F2A.10 paml-1 fbxa-96 grl-16 C53C11.1 Y57G11C.33 mua-6 hsp-12.3 R03H10.2 syd-1 sru-31 nop-1
him-18 btb-21 prp-3 Y51H4A.2 mrps-22 F36H5.14 ZK1086.3 T16G12.10 F21D9.11 Y87G2A.1 wapl-1 Y75B8A.31 H04M03.11 F49H12.2 F55A11.11 Y73F8A.12 Y54G2A.36 nssp-19 mrpl-9 col-167 rexd-1 tsp-17 ZK662.5 K10C9.1 txdc-9
dagl-2 txt-1 T23G7.3 mif-1 gldi-11 best-24 T20D3.6 chmp-7 W02B12.16 prx-12 C03A3.3 F20C5.6 lys-10 F14B6.2 xnd-1 F26A3.1 C18H2.3 F42A9.3 nlp-49 F07A11.4 kel-8 C35A11.2 F40G12.4 nhr-265 clec-43
ulp-5 srt-8 C11H1.8 trmt-6 sra-10 dop-4 C41D7.1 nfx-1 srbc-29 cki-1 cox-6A C08E8.9 plr-1 Y60C6A.1 Y55B1AL.1 lgc-17 cest-13 cepr-104.3 lin-17 sri-26 gldi-2 otpl-2 del-4 F15H10.5 R11G11.3
H38K22.4 C15H9.3 eif-2gamma nasp-1 fpn-1.3 ufl-1 srh-247 nep-16 zgpa-1 gly-1 nspb-6 ZK177.3 ZK380.5 cest-4 rpa-2 cept-2 K08F9.1 haps-1 F17E9.4 nhr-275 fkh-8 Y47G6A.19 hpo-11 srw-77 F25G6.8
frpr-18 math-50 F55G7.4 srh-44 srw-121 exc-12 C30G12.1 C29F9.9 tag-124 T06C12.11 dap-3 T28F4.1 C31H1.2 ndua-13 F45G2.8 T22D1.5 fbxa-125 zig-13 C25A1.16 T22B2.1 T24E12.1 anmt-2 F26C11.4 T14G12.6 sulp-3
nep-2 Y106G6D.1 grk-1 fbxa-82 tres-1 C15H9.9 flp-14 F46H5.5 H06H21.8 T05E12.9 Y51H4A.937 B0302.5 fbxb-19 clec-131 unc-103 rad-50 T25G12.6 F17A9.4 T10F2.5 T22C8.1 gtnt-12 T27A8.7 R09H10.7 blos-9 Y57G11B.5
srw-55 asg-2 ZC15.1 nyn-3 dlat-2 Y47D3A.31 cts-1 C38C3.4 pugs-11 dhsl-4 PDB1.1 snr-1 ceeh-2 rplp-2.1 fipr-8 gst-34 fbxb-111 plst-1 srx-115 T06D4.2 dnj-10 W02B8.1 F25B5.6 his-65 R09F10.1
F25E5.2 C42C1.6 ZK1127.12 C45H4.13 qars-1 kola-3 ngn-1 pqn-92 F26D11.12 arrd-5 C27A12.4 npp-6 spe-38 hcp-6 ram-2 rme-4 atgp-1 C06E4.1 H23N18.6 D2023.1 clc-21 E04F6.10 C05C12.6 lmtr-3 sorb-1
srw-43 F09G8.5 Y24D9A.5 C10A4.7 skr-4 Y41G9A.6 T27D12.6 F35D11.3 grl-21 rnp-1 nuo-1 gut-2 Y37E11AL.2 cwf-19L1 nhr-141 cepr-104.1 F21D5.9 Y48C3A.1 C17F4.7 D2024.10 nnt-1 slc-25A37 R10E11.6 samt-1 ZK673.11
21ur-14945 unc-64 Y39F10A.2 K11D12.13 cyp-43A1 tag-335 nspg-11 Y6B3B.7 Y38H6C.9 21ur-181 imb-1 F32B4.1 ztf-7 nhr-259 F35C11.6 lips-11 gras-1 C04G2.5 W08A12.3 exh-1 Y7A5A.9 clec-260 F49E12.8 C15H9.2 chs-2
sdz-26 K09C4.9 asp-5 pyk-1 C46A5.6 mdt-19 nlp-62 ZC506.1 nlp-82 T26A5.6 F30A10.2 cox-14 M195.2 T04C9.3 F15B9.11 F26F4.6 F17C8.7 K02D10.3 F22D3.5 clec-20 cyp-33C3 T09A5.5 ZK616.1 smz-2 ulp-2
Y57E12AL.6 srbc-9 Y105C5B.9 C17H11.2 Y7A5A.20 his-37 swm-1 lido-16 ech-9 abhd-3.2 F40G12.5 ZK185.4 nabp-1 dys-1 F09E10.1 B0250.5 B0025.5 Y45F10C.4 cogc-2 pugs-8 srf-5 C01A2.2 H41C03.1 ZC412.4 ptp-1
hil-5 nubp-1 srw-59 F53H1.4 C31H1.7 srv-13 mdss-1 Y48A6C.6 czw-1 cutl-18 ced-11 yif-1 mtm-6 R06B10.7 Y48C3A.18 T01B4.3 fbxb-82 mix-1 inx-20 Y39A1A.24 nex-3 clc-5 C05C12.5 sre-1 cpar-1
